# Abnormal mental state

Organism: Homo sapiens
Source: Enrichr library DisGeNET
Set type: genes associated with a disease
Resource: https://www.disgenet.org

Genes (12):
AFF2, BLTP1, CA2, CHL1, DYRK1A, FMR1, FMR1-IT1, GBA2, HRAS, SPG11, VCX, ZFYVE26
